ZNF720 human tf ARCHS4 coexpression
Homo sapiens, Enrichr library ARCHS4 TFs Coexp

Set type: genes whose expression correlates most with the named gene across public RNA-seq samples
Resource: http://amp.pharm.mssm.edu/archs4

Genes (299):
ABRAXAS1 AC005281.1 AC008072.1 AC010091.1 AC073657.1 AC138517.6 ACOXL ACTR6 ADAM32 ADAMTSL3 AGBL4 AL022397.1 AL023806.1 AL365202.1 ANKRD36BP2 ANKRD46 ANKRD6 AP4S1 APOL4 ARHGEF9 ARL17B ARMCX3 ARV1 ASB3 ASTN2
ATP5MGL ATP6V1G1 ATP9B ATRX AUTS2 BAZ2B BLOC1S6 BRWD1 C12orf76 C18orf32 C4orf36 C6orf163 CA5B CAMKMT CAPS2 CATSPER2 CATSPERG CCDC122 CCDC144A CCDC144NL CCDC148 CCDC169 CCDC30 CCDC90B CD200
CDK17 CEP162 CFAP68 CFAP69 CHRNA4 CHRNA7 CIBAR1 CLN5 COL6A5 COX7B CRYBB2P1 CTD-2026D20.3 CTD-2124B8.2 CTD-2554C21.2 CXADR CXXC4 CYB5R5 CYP46A1 CYSLTR1 DAAM1 DCC DDHD1 DELEC1 DHX9P1 DYNAP
EEF1A1P34 EFCAB12 EFCAB3 EFCAB6 EFHC1 EIF3EP1 ELAVL4 EPPIN EXOC5 FAM13C FAM184A FAM221A FAM228B FAM241A FAM47E FANCD2OS FBXL2 FBXO15 FGF13 FNBP1L FRK FSIP2 FZD3 GABPB2 GADL1
GPR137C GSG1 GTF2IRD2 GYG2P1 HAUS1P3 HCAR1 HDAC2 HELB HNRNPA1P54 HTN1 IFT81 ING4 INSM2 INTU IZUMO2 KB-1247B1.1 KCNV1 KIAA1328 KIF3A KIR3DX1 KLF2P2 KLHL35 KLHL7 LCORL LDHAL6CP
LHFPL5 LHX8 LINC02898 LIPT1 MAP1B MAP3K13 MAP4K3 MAS1 MBD5 MECOM MED28 METTL2B METTL6 MGAT4C MIPOL1 MITD1 MLLT11 MORC4 MRPL42 MTND4P13 MTND4P16 MTND4P6 MTRFR N4BP2 NAPG
NEDD4 NEGR1 NOPCHAP1 NOS2P3 NPAP1 NPFFR1 NXNL2 ODF2L OLA1P3 ONECUT1 ONECUT2 OR7D2 ORC4 PAK3 PCDHA10 PCDHA4 PCDHA9 PCDHB3 PEX1 PGM5P2 PHIP PLEKHA5 POLR3E PPP1R9A PRR19
PTBP2 RAB6D RANBP17 RBM4B RCN2 RIC3 RIMS2 RO60 RP11-108A14.2 RP11-111M22.2 RP11-153M7.3 RP11-169L17.3 RP11-193H5.8 RP11-231P20.2 RP11-2C24.5 RP11-307A17.2 RP11-386I23.1 RP11-455G16.1 RP11-536C10.3 RP11-586D19.1 RP11-712B9.6 RP11-749H20.3 RP11-74M13.4 RP11-809N15.3 RP3-449O17.1
RP5-1000K24.2 RP5-1063M23.3 RPAP2 RPGRIP1L RPL12P20 RPL9P29 RSPRY1 RUFY2 SANBR SHPRH SLFN12L SMIM8 SOX11 SPATA6L SPATA9 SPINK9 SRD5A1 SSTR2 STK33 STMN1 STMN4 STXBP4 TAS2R30 TBC1D32 TCAF1
TCAF2 TCEAL5 TCTN1 TENM2 TEX9 TIA1 TM2D1 TMC2 TMEM169 TMEM192 TMEM212 TMEM239 TMSB15A TPCN2 TPH2 TRAPPC3L TRIM36 TRMT61B TSGA10 TTC19 TTC3 TUBA1A TUT4 UBE2E3 USP47
USP49 WDPCP WDR17 WNK3 WSB1 WTIP ZBTB8B ZC3H12B ZC3H8 ZDHHC15 ZFP82 ZFR2 ZNF100 ZNF117 ZNF141 ZNF224 ZNF253 ZNF273 ZNF280D ZNF33A ZNF345 ZNF347 ZNF37A ZNF37BP ZNF382
ZNF43 ZNF430 ZNF431 ZNF471 ZNF493 ZNF540 ZNF542P ZNF562 ZNF568 ZNF665 ZNF670-ZNF695 ZNF674 ZNF70 ZNF713 ZNF714 ZNF761 ZNF770 ZNF773 ZNF793 ZNF814 ZNF829 ZNF878 ZNF891 ZNF91
